wnt4
Homo sapiens, Harmonizome dataset GeneRIF Biological Term Annotations

wingless-type MMTV integration site family, member 4. The WNT gene family consists of structurally related genes which encode secreted signaling proteins. These proteins have been implicated in oncogenesis and in several developmental processes, including regulation of cell fate and patterning during embryogenesis. This gene is a member of the WNT gene family, and is the first signaling molecule shown to influence the sex-determination cascade. It encodes a protein which shows 98% amino acid identity to the Wnt4 protein of mouse and rat. This gene and a nuclear receptor known to antagonize the testis-determining factor play a concerted role in both the control of female development and the prevention of testes formation. This gene and another two family members, WNT2 and WNT7B, may be associated with abnormal proliferation in breast tissue. Mutations in this gene can result in Rokitansky-Kuster-Hauser syndrome and in SERKAL syndrome. [provided by RefSeq, Jul 2008] (NCBI Entrez Gene Database, 54361)

Set type: biological term
Association: gene-biological term associations from literature-supported statements describing functions of genes
Measurement: association by literature curation

Genes (31):
- CDKN2B-AS1 (CDKN2B and CDKN2A antisense cis and trans regulatory RNA 1)
- FN1 (fibronectin 1)
- AXIN1 (axin 1)
- MTA3 (metastasis associated 1 family member 3)
- DKK3 (dickkopf Wnt signaling pathway inhibitor 3)
- TP63 (tumor protein p63)
- RSPO1 (R-spondin 1)
- WNT5A (Wnt family member 5A)
- WNT3 (Wnt family member 3)
- EAF1 (ELL associated factor 1)
- WNT7B (Wnt family member 7B)
- TP73 (tumor protein p73)
- WNT9A (Wnt family member 9A)
- WNT11 (Wnt family member 11)
- NR0B1 (nuclear receptor subfamily 0 group B member 1)
- PFDN5 (prefoldin subunit 5)
- MAPK14 (mitogen-activated protein kinase 14)
- CXCL8 (C-X-C motif chemokine ligand 8)
- FOXL2 (forkhead box L2)
- PAX8 (paired box 8)
- WNT7A (Wnt family member 7A)
- WNT10A (Wnt family member 10A)
- WNT4 (Wnt family member 4)
- MED12 (mediator complex subunit 12)
- EAF2 (ELL associated factor 2)
- WNT5B (Wnt family member 5B)
- NR5A1 (nuclear receptor subfamily 5 group A member 1)
- WNT16 (Wnt family member 16)
- MMP7 (matrix metallopeptidase 7)
- WNT9B (Wnt family member 9B)
- BMP2 (bone morphogenetic protein 2)
